Organism: Homo sapiens
Source: Probes & Drugs

Targets (6):
- CYP2D6 (cytochrome P450 family 2 subfamily D member 6 (gene/pseudogene)): biochemical pActivity 4.8
- ALOX15 (arachidonate 15-lipoxygenase): biochemical pActivity 4.8
- CYP2C9 (cytochrome P450 family 2 subfamily C member 9): biochemical pActivity 4.4
- MEN1 (menin 1): biochemical pActivity 4.4
- KMT2A (lysine methyltransferase 2A): biochemical pActivity 4.4
- CYP2C19 (cytochrome P450 family 2 subfamily C member 19): biochemical pActivity 4.7

Compound: (Z)-Metanicotine 2HCl
